# buprenorphine

Organism: Homo sapiens
Source: Probes & Drugs

Targets (5):
- KCNH2 (potassium voltage-gated channel subfamily H member 2): biochemical pActivity 5.11
- OPRK1 (opioid receptor kappa 1): biochemical pActivity 9.38
- OPRD1 (opioid receptor delta 1): biochemical pActivity 8.8; cellular pActivity 8.54
- OPRM1 (opioid receptor mu 1): biochemical pActivity 9.38
- OPRL1 (opioid related nociceptin receptor 1): cellular pActivity 6.94
